Signature: Colon_Smith09_34genes
Species: Homo sapiens
Database: GeneSigDB
Description: Table 1. Characterization of the 34 gene recurrence classifier
Tissue: Colon
Study organism: Human
Platform: multiple platforms
Source paper: PMID 19914252, Table11

Genes (33):
ACKR3, ACTB, ACYP2, AK1, CIRBP, CRABP1, CSN3, DCTD, DENND2A, EGR1, HES1, HPSE, HS3ST5, MGP, MMP13, MYOT, NMNAT3, NQO1, PDLIM5, PRTN3, PWWP3B, S100A3, SAYSD1, SLC25A30, SPDYA,
SPRY4, STOX2, SYT17, TACC2, TEX11, TMEM14A, VDR, WHRN
